# oligoasthenoteratozoospermia

Organism: Homo sapiens
Source: Rat Genome Database disease ontology annotations
Evidence codes: IAGP association of genotype and phenotype; ISS sequence or structural similarity

A form of male infertility that is characterized by a combination of low number or oligozoospermia, poor motility or asthenozoospermia, and abnormal shape or teratozoospermia of sperms. OAT is the most common cause of male subfertility.

Genes annotated directly (5):
- BCORL1 (BCL6 corepressor like 1): IAGP from ClinVar PMID:32376790
- KLHL33 (kelch like family member 33): IAGP from ClinVar
- MDC1 (mediator of DNA damage checkpoint 1): IAGP from ClinVar PMID:16377563
- MLH3 (mutL homolog 3): IAGP from ClinVar PMID:25741868
- TCFL5 (transcription factor like 5): IAGP from ClinVar PMID:34931239

Genes annotated directly: ISS from MouseDO (9):
- POC1B (POC1 centriolar protein B)
- AGFG1 (ArfGAP with FG repeats 1)
- CFAP61 (cilia and flagella associated protein 61)
- PPP4C (protein phosphatase 4 catalytic subunit)
- CFAP70 (cilia and flagella associated protein 70)
- CCDC157 (coiled-coil domain containing 157)
- CFAP58 (cilia and flagella associated protein 58)
- SPATA20 (spermatogenesis associated 20)
- MLX (MAX dimerization protein MLX)

Identifier: DOID:0070311
Synonyms: OAT; oligoasthenoteratospermia; oligoasthenoteratozoospermias
Parent terms: is a oligospermia; is a Asthenozoospermia; is a Teratozoospermia
